GO term: eukaryotic translation initiation factor 3 complex, eIF3m
Species: Macaca mulatta
Database: Gene Ontology annotations
Description: An eukaryotic translation initiation factor 3 complex that contains the PCI-domain protein eIF3m.
Identifier: GO:0071541
Synonyms: eIF3m-containing eukaryotic translation initiation factor 3 complex
Parent terms: is a eukaryotic translation initiation factor 3 complex
Aspect: cellular component
Evidence codes: IBA biological aspect of ancestor; IEA electronic annotation

Genes annotated directly (3):
- EIF3A (eukaryotic translation initiation factor 3 subunit A): part of, IBA; IEA
- EIF3F (eukaryotic translation initiation factor 3 subunit F): part of, IBA; IEA
- EIF3I (eukaryotic translation initiation factor 3 subunit I): part of, IBA; IEA

Genes annotated directly: part of, IEA (5):
EIF3B EIF3D EIF3M EIF3H LOC705696
